VPS29
Homo sapiens, Harmonizome dataset Pathway Commons Protein-Protein Interactions

vacuolar protein sorting 29 homolog (S. cerevisiae). This gene belongs to a group of vacuolar protein sorting (VPS) genes that, when functionally impaired, disrupt the efficient delivery of vacuolar hydrolases. The protein encoded by this gene is a component of a large multimeric complex, termed the retromer complex, which is involved in retrograde transport of proteins from endosomes to the trans-Golgi network. This VPS protein may be involved in the formation of the inner shell of the retromer coat for retrograde vesicles leaving the prevacuolar compartment. Alternative splice variants encoding different isoforms and representing non-protein coding transcripts have been found for this gene. [provided by RefSeq, Aug 2013] (NCBI Entrez Gene Database, 51699)

Link: http://www.ncbi.nlm.nih.gov/gene/51699
Set type: interacting protein
Association: protein-protein associations from low-throughput or high-throughput protein-protein interaction data
Measurement: association by data aggregation

Genes (722):
ABI1, ABR, ACAP2, ACOT11, ACSF2, ACTN4, ADAM10, ADRM1, AGK, AHNAK, AIDA, AKT1S1, ANAPC7, ANKFY1, ANKRD11, ANXA1, ANXA11, ANXA2, ANXA3, ANXA4, ANXA5, ANXA6, ANXA7, ANXA9, AP1G1,
AP1M2, AP1S1, AP2A1, AP2A2, AP2B1, AP2M1, AP3B1, AP3D1, AP3M1, AP3S1, APP, APPL2, ARAF, ARAP1, ARAP3, ARCN1, ARF1, ARF4, ARF6, ARFGEF1, ARFGEF2, ARFRP1, ARHGAP1, ARHGAP17, ARHGAP18,
ARHGAP35, ARHGAP8, ARHGEF1, ARHGEF10L, ARHGEF2, ARHGEF26, ARL1, ARL15, ARL2, ARL5A, ARL6IP1, ARL8A, ARL8B, ASAH1, ASPSCR1, ATG3, ATG5, ATG7, ATM, ATP6V0C, ATP6V0D1, ATP6V1A, ATP6V1B2, ATP6V1C1, ATP6V1C2,
ATP6V1D, ATP6V1E1, ATP6V1G1, ATP6V1H, ATR, BAIAP2, BAZ1A, BAZ1B, BCAP29, BCAP31, BCCIP, BET1, BIN1, BLOC1S1, BLOC1S2, BLOC1S4, BLOC1S5, BLOC1S6, BNIP1, CAB39, CACYBP, CADPS2, CALM1, CALR, CANX,
CASK, CCDC50, CCND1, CDC23, CDC42, CDC42BPB, CDC42BPG, CDC42SE2, CDC5L, CDIPT, CDK1, CDK11A, CDK4, CDK5, CENPV, CFL1, CHD3, CHD4, CHEK1, CHMP1A, CHMP1B, CHMP2A, CHMP5, CHMP6, CHP1,
CIB1, CISD2, CKAP5, CLASP2, CLCN7, CLN5, CLPB, CLTA, CLTC, CNN2, CNPY3, COG3, COG4, COG5, COMMD3, COPB1, COPB2, COPE, COPG1, COPZ1, CPLX1, CPNE1, CPNE3, CSNK1A1, CSNK1D,
CSNK2A2, CTNNB1, CTNND1, CTSA, CUX1, DCTN2, DCTN3, DGKK, DGKQ, DIAPH1, DIDO1, DNM1L, DNM2, DNMBP, DOCK1, DOCK5, DOCK6, DOP1B, DST, DTNBP1, DUSP3, DYNC1H1, DYNC1I2, DYNC1LI1, DYNC1LI2,
DYNLL1, DYNLRB1, E2F1, ECSIT, EGFR, EHD1, EHD4, EIF2B1, EIF2B2, EIF2B3, EIF2B4, EIF2B5, EIF2D, ELMO3, EPB41L2, EPB41L5, EPHA2, EPHB2, EPS8, EPS8L2, EPS8L3, ERBB3, ERBIN, ERGIC1, ERGIC2,
ERGIC3, ERLIN1, ERLIN2, EXOC1, EXOC2, EXOC3, EXOC4, EXOC5, EXOC6, EXOC7, EXOC8, EXPH5, FERMT1, FGD3, FGD4, FIG4, FLII, FLNB, FLOT1, FNBP1L, FRA10AC1, FRMPD3, GAA, GADD45GIP1, GALC,
GAPVD1, GBA1, GBF1, GDI2, GIGYF2, GLYR1, GM2A, GNA11, GNAI1, GNAI2, GNAI3, GNAQ, GNAS, GNB1, GOLGA7, GOLIM4, GOLPH3, GOLPH3L, GOLT1B, GOPC, GOSR1, GOSR2, GPRC5A, GRB2, GRIPAP1,
GRTP1, GSK3B, GTF2F1, GTPBP1, H3-3A, HAUS1, HAUS3, HAX1, HCFC1, HDLBP, HGS, HIP1, HIP1R, HLA-B, HLA-C, HNF4A, HOOK1, HOOK2, HSPA1B, HTT, ILK, ILKAP, IPCEF1, IQGAP1, IQGAP2,
IQGAP3, IRF9, IST1, ITPK1, JAK1, JMJD6, KHDRBS1, KIF11, KIF1A, KIF20B, KIF2A, KIF4A, KIF5B, KIFC1, KLC1, KLC2, KLC4, KNTC1, LAMP1, LAMP2, LAMTOR3, LANCL1, LEMD3, LGMN, LGR5,
LIN7C, LMO7, LRBA, LRCH4, LRP10, LSG1, LYN, MAD2L1, MAP1S, MAP2K2, MAP2K3, MAP2K4, MAPK1, MAPK13, MAPK14, MAPK3, MAPK7, MAPK8, MAPK8IP3, MAPKAPK2, MAPKAPK3, MAPRE1, MARK2, MAX, MCM2,
MOB1B, MON2, MOSPD2, MTOR, MVB12A, MVP, MYC, MYH9, MYO6, MYO7B, MYOF, NAA10, NAAA, NADK2, NAGLU, NAPA, NAPG, NCAPG, NCSTN, NDUFV1, NEDD1, NEK6, NEK9, NEU1, NF1,
NF2, NIBAN2, NKIRAS2, NRAS, NRBP1, NSF, NSMCE3, NUDC, NUP50, OSBP, OSBPL10, OSBPL11, OSBPL3, OSBPL8, OXSR1, PACSIN2, PAWR, PCTP, PCYOX1, PDCD4, PDCD6, PDCD6IP, PDS5A, PDS5B, PDZD8,
PGAM5, PHB1, PHB2, PHLDA2, PHLDA3, PICK1, PIK3C2B, PIK3R1, PIK3R4, PIN1, PITPNA, PITPNB, PITPNM1, PKN2, PLA2G4A, PLA2G4B, PLEC, PLEK2, PLEKHA1, PLEKHA2, PLEKHA5, PLEKHA7, PLEKHF2, PLEKHG3, PLEKHH1,
PLIN3, PLS1, PMF1, PPM1A, PPM1B, PPM1G, PPP1CA, PPP1CB, PPP1R7, PPP1R9B, PPP2CA, PPP2R1B, PPP2R2A, PPP4R3A, PPP5C, PPT1, PRAF2, PRKAA1, PRKAB1, PRKAG1, PRKAR2A, PRKCD, PRKDC, PSAP, PSEN1,
PTK2, PTK2B, PTP4A1, PTPN1, PTPN6, PTPN9, PUF60, PUS1, RAB10, RAB11B, RAB13, RAB14, RAB17, RAB18, RAB19, RAB1A, RAB1B, RAB20, RAB21, RAB23, RAB25, RAB2A, RAB33B, RAB35, RAB3GAP1,
RAB3GAP2, RAB43, RAB5A, RAB5B, RAB5C, RAB6A, RAB7A, RAB8A, RAB9A, RABAC1, RABEP1, RABL2A, RABL3, RABL6, RAC1, RACGAP1, RACK1, RALA, RALB, RAN, RANBP1, RANBP17, RANGAP1, RAP1A, RAP1GDS1,
RAP2B, RAPGEF4, RASL11A, RB1, RBX1, REPS1, RGS2, RHEB, RHOA, RHOF, RHOG, RHOT1, RHOT2, RIC8A, RIF1, RIMS1, RIN1, RINT1, RMND1, ROCK1, RPS6KA1, RPS6KA3, RPS6KA4, RPS6KA5, RRAS,
RRAS2, RSF1, RSU1, RTN3, RUFY1, SACM1L, SAR1A, SCAMP1, SCAMP2, SCAMP3, SCAMP4, SCARB2, SCFD1, SCFD2, SCP2, SCYL1, SDF4, SEC22B, SEC23A, SEC24D, SEC31A, SEC61A1, SEC61B, SEC61G, SEL1L,
SELENBP1, SEPTIN10, SEPTIN11, SEPTIN14, SEPTIN2, SEPTIN7, SEPTIN8, SEPTIN9, SFT2D2, SFT2D3, SGK3, SH2D3A, SH3BP1, SH3GL2, SH3GLB1, SH3GLB2, SHB, SHD, SHMT1, SIGMAR1, SKP1, SLC25A33, SLC30A9, SMAD2, SMAD4,
SMC1A, SMC2, SMC3, SMC4, SNAP23, SNAP29, SNAPIN, SNF8, SNPH, SNTB2, SNX1, SNX12, SNX13, SNX14, SNX15, SNX17, SNX2, SNX27, SNX3, SNX4, SNX5, SNX6, SNX7, SNX8, SNX9,
SPC25, SPECC1L, SPTBN1, STAG1, STAM, STAMBPL1, STARD10, STARD5, STARD7, STAT1, STAT3, STAT5A, STAT5B, STAT6, STEAP3, STK38, STK39, STOML2, STX12, STX16, STX17, STX18, STX3, STX4, STX5,
STX7, STXBP2, STXBP3, SWAP70, SYK, SYNE2, SYNJ2BP, TAF1, TAGLN2, TAOK1, TAOK3, TAP1, TAP2, TBC1D1, TBC1D10B, TBC1D15, TBC1D17, TBC1D4, TBC1D5, TBC1D9B, TBCD, TEC, TELO2, TFRC, TGFBRAP1,
TJP1, TJP2, TLN1, TLN2, TM9SF1, TMED1, TMED10, TMEM9, TNFAIP8, TNK1, TOLLIP, TOM1, TP53BP2, TPX2, TRAPPC3, TRAPPC4, TRAPPC5, TRIM24, TRIM28, TRRAP, TSC1, TSG101, TSN, TTC19, TTC4,
TTI1, TUBGCP2, TXLNA, TXLNG, UBAP2, UBC, UBE4B, UBL7, UCHL3, UHRF1, ULK3, UNC93B1, URGCP, USE1, USH1C, USO1, USP7, USP8, USP9X, VAC14, VAMP3, VAMP7, VAMP8, VAPA, VAPB,
VASP, VAV2, VIPAS39, VPS11, VPS16, VPS18, VPS25, VPS26A, VPS26B, VPS28, VPS33A, VPS33B, VPS35, VPS36, VPS37B, VPS39, VPS45, VPS4A, VPS4B, VPS51, VPS52, VRK1, VTA1, VTI1A, WASF2,
WASH2P, WASHC2A, WASHC4, WASHC5, WASL, WDFY1, WDFY3, WDR12, WLS, XPO4, XPO7, XPOT, YIF1A, YKT6, YRDC, ZFPL1, ZFR, ZFYVE1, ZNHIT2, ZW10, ZWILCH, ZWINT
